Organism: Homo sapiens
Source: ChEA3 tissue library, ovary
Content: genes co-expressed with the factor in samples of this tissue

Co-expressed genes (300):
KRTAP10-9, KRT126P, KRT33A, OR51A9P, SNRPCP11, MYOM1, THEMIS3P, GOLGA6L2, RPL36AP53, MTHFR, HRCT1, TRH, RPS17P14, RP5-967N21.2, DUX4L31, SOD1P1, NANOGNB, CARMIL3, AC002127.2, ZSCAN23, NRADDP, TUB, KRT84, AC008074.5, RPL5P33,
SLC22A13, NVL, OR7E55P, DEFA4, KCNC3, UNC13A, CTC-441N14.4, CCDC62, SNCAIP, C3orf80, SLC35G6, PYDC1, MSTO1, FAM32BP, RNF11P2, PAOX, KB-1125A3.10, RP11-384B12.3, ZIC5, FCF1P5, DPF1, POLK, SSX2B, DSP, CCDC107,
HPS3, HMGA1P1, GSTT2B, GLE1, RP11-443F16.1, TEX38, AGBL1, RP11-107P7.6, MXRA5, ARHGAP33, SLC35E1, MARK4, RPL3P5, NKPD1, KIRREL2, SLC36A2, SUMO2P13, UCKL1, RP11-345F18.1, CLEC18C, SACK1D, PRKD3, RP13-347D8.1, RP11-644F5.10, GRAP2,
RP11-155N3.4, MYO16, GRIA4, EMILIN1, SALL1P1, JPH3, RANBP3, SSTR3, STAG3L2, CTB-1I21.2, CCDC33, NDUFB10P2, INTS6L, HIPK4, RPSAP57, RSPO3, OR2W3, CYP21A2, RASL10B, CCDC57, MMS22L, PPP1R13L, CHMP1B, C16orf54, MEGF11,
PROCA1, RPL29P28, MRPL22P1, CTD-2619J13.1, FAM236A, ZNF334, POM121L8P, U82695.9, ISLR2, TASOR, EFHC1, ADGRA1, RP11-115A14.1, SNX29, RBM10, ALG1L9P, HGH1, RP5-934G17.6, ZRANB3, CSPG4P3Y, FBLL1, RP11-263K19.8, CSPG4P4Y, CCIN, FOXO6,
ARK2C, RASGRF1, PCDHB7, DISP2, SPTBN4, RPL18AP7, CTD-2017C7.3, FOXD4L6, RBPJL, CHRNB2, KRTAP10-10, FIMP1, AP002414.1, RP11-259G18.3, RP11-259P15.3, TFEB, RP1, MKI67, TRA2B, BUB1B-PAK6, MAP2K5, EEF1A1P39, TEX14BP, C2CD3, PRR29,
FANCD2OS, LYPLA2P1, AMZ1, HSPA1B, SCN8A, OAS3, RP11-368N21.1, GREM2, HCN3, CPSF1, RP11-309L24.4, GOLGA6L1, TTC34, FAM185A, NUAK1, OLFM1, WT1, AC006386.1, AC012005.1, RP4-742C19.12, TPST2P1, TMEM191A, SYNJ2, RP4-796I17.5, PCDHA13,
SOWAHD, CDIP1, MADCAM1, ATP6V0CP1, ADAM1A, MYLK2, MTCL3, RP11-565P22.6, RP11-474L23.3, ANKRD20A18P, CHST9, ST6GAL2, GNAO1, RPL36AL, TUBD1, DMTF1, AGAP10P, VAMP4, RPL27AP8, ADAMTS12, LRRC3, CELSR3, GIGYF2, MAGIX, MAP3K9,
DNASE1L1, FGF9, SAP130, SYTL4, RP11-277J24.1, RP11-6K23.1, QARS, RP11-115L11.1, LY6G6E, NKD1, AC083873.4, AGAP14P, RP11-1396O13.2, PCDHGB1, CDH7, RP11-126O22.7, SOCS7, GPIHBP1, MGAT5B, ENPP7P1, COL11A2, ZFP64, SUSD1, IL10RA, CPSF4,
YJEFN3, SPECC1, DUOXA1, AC026150.6, LIME1, UGT1A7, TRIM9, RP11-401E5.2, FMR1, LMTK3, KCNK3, CDC20P1, CPPED1, RP11-317F20.2, MMP23B, MS4A2, RP11-693N9.2, SDHCP3, CALML6, SLC39A4, ARHGEF9, PLAAT5, SETD2, PHB1P13, MYBPH,
RP11-305F5.2, RPL23AP83, EXTL1, RP13-228J13.6, EGLN3P1, KANK3, CCDC106, IGSF9B, PYGM, KIF25, APBB2, NFATC4, CH507-9B2.9, RP11-55K22.2, RP11-428G5.7, RP11-395P16.1, FGD5, ZKSCAN7, CDK5R2, ZNF398, H2AC15, FAR2P2, TCF20, YEATS2, THAP12,
CTD-2270N23.1, TTC7B, CLHC1, PCLO, PCDHA3, CFAP70, ANKRD54, KIAA0319, PRUNE2, IRF5, TNFSF12, RP11-51O6.1, RUNX1, RP11-126O22.6, H3P4, GTF2H2, RP11-278L15.6, CHRM4, PABPC1P7, TSPAN17, GRIN1, ABCF1, KRT8P26, FAM117B, TYRO3

Transcription factor: POU3F4 (POU class 3 homeobox 4)
